Compound: EPHEDRINE SULFATE
Species: Homo sapiens
Database: DSigDB
Evidence: PubChem bioassay activity

Targets (7):
- RGS12 (regulator of G protein signaling 12)
- HPGD (15-hydroxyprostaglandin dehydrogenase): Potency 0.7943 uM; Potency 1.4125 uM
- EHMT2 (euchromatic histone lysine methyltransferase 2): Potency 0.0447 uM
- POLB (DNA polymerase beta): Potency 6.3096 uM
- ALDH1A1 (aldehyde dehydrogenase 1 family member A1): Potency 0.4467 uM; Potency 0.5012 uM
- GNAI1 (G protein subunit alpha i1)
- MPHOSPH8 (M-phase phosphoprotein 8): Potency 3.5481 uM
